Disease: hypogonadotropic hypogonadism 8 with or without anosmia
Species: Xenopus tropicalis
Database: Alliance of Genome Resources disease annotations
Description: A hypogonadotropic hypogonadism that has material basis in homozygous or compound heterozygous mutation in the KISS1R gene on chromosome 19p13, sometimes in association with mutation in other genes.
Identifier: DOID:0090074
Synonyms: HH8
Parent terms: is a autosomal recessive disease; is a hypogonadotropic hypogonadism; is a Olfaction Disorders
Evidence codes: IEA electronic annotation

Associated genes (2):
- kiss1r (KISS1 receptor): implicated via orthology, IEA based on KISS1R (Hsa), Kiss1r (Mmu)
- kissr2 (G protein-coupled receptor 54): implicated via orthology, IEA based on KISS1R (Hsa), Kiss1r (Mmu)
